cardiac muscle cell-cardiac muscle cell adhesion
Canis lupus familiaris, Gene Ontology annotations

The attachment of one cardiomyocyte to another cardiomyocyte via adhesion molecules.

Identifier: GO:0086042
Synonyms: cardiomyocyte-cardiomyocyte adhesion
Parent terms: is a homotypic cell-cell adhesion
Child terms with annotated genes: bundle of His cell-Purkinje myocyte adhesion involved in cell communication (5)
Aspect: biological process
Evidence codes: IEA electronic annotation

Genes annotated directly (1):
- DSC2 (desmocollin 2): involved in, IEA

Further genes annotated to more specific terms (4):
CTNNA3, DSG2, DSP, PKP2
